# 2,4-dienoyl-CoA reductase (NADPH) activity

Organism: Sus scrofa
Source: Gene Ontology annotations
Aspect: molecular function
Evidence codes: IBA biological aspect of ancestor; IEA electronic annotation

Catalysis of the reactions: a 4,5-saturated-(2E)-enoyl-CoA + NADP+ = a (2E,4E)-dienoyl-CoA + H+ + NADPH, and a (2E,4Z)-dienoyl-CoA + H+ + NADPH = a 4,5-saturated-(2E)-enoyl-CoA + NADP+.

Genes annotated directly (2):
- DECR1 (2,4-dienoyl-CoA reductase 1): enables, IBA; IEA
- DECR2 (2,4-dienoyl-CoA reductase 2): enables, IEA; IBA

Identifier: GO:0008670
Parent terms: is a oxidoreductase activity, acting on the CH-CH group of donors, NAD or NADP as acceptor
